microRNA set: chr4 3994409 3995231
Species: Gallus gallus
Database: miEAA, miRBase Cluster precursor

microRNAs (6):
- gga-mir-106
- gga-mir-18b
- gga-mir-19b-2
- gga-mir-20b
- gga-mir-363
- gga-mir-92-2
